Relations of Homo sapiens MAPRE2 in curated interaction databases, through Pathway Commons

MAPRE2 interacts with APC (BioGRID) [PMID 7606712, 11470413]; APEX1 (BioGRID) [PMID 28986522]; APP (BioGRID) [PMID 21832049]; ARHGAP26 (IntAct/BioGRID) [PMID 32203420]; AURKA (BioGRID) [PMID 19696028]; AURKB (BioGRID) [PMID 19696028, 31586073]; BAG1 (BioGRID) [PMID 33961781]; BAG2 (BioGRID) [PMID 33961781]; BAP1 (BioGRID) [PMID 35446349]; CAMSAP2 (BioGRID) [PMID 34079125]; CAPZB (BioGRID) [PMID 35271311]; CASK (BioGRID) [PMID 30217970]; CCNF (BioGRID) [PMID 36114006]; CCT8L2 (BioGRID) [PMID 33961781]; CDC14A (IntAct/BioGRID) [PMID 27880917]; CDK2 (IntAct/BioGRID) [PMID 21988832]; CDK4 (IntAct/BioGRID) [PMID 21988832]; CENPJ (IntAct/BioGRID) [PMID 26638075]; CEP104 (IntAct/BioGRID) [PMID 26638075]; CFTR (IntAct) [PMID 36012204]; CLASP2 (HPRD) [PMID 15631994]; CLIP1 (HPRD) [PMID 16455083]; CRTAC1 (IntAct/BioGRID) [PMID 25416956, 28514442, 31515488, 32296183, 33961781]; CTCF (BioGRID) [PMID 30459231]; DCTN1 (IntAct/BioGRID) [PMID 26638075, 34079125].
MAPRE2 interacts with DDIT4L (IntAct/BioGRID) [PMID 32296183]; DGCR8 (BioGRID) [PMID 22939629]; DNAAF2 (IntAct/BioGRID) [PMID 26186194, 28514442, 33961781]; DNAI2 (BioGRID) [PMID 33961781]; DYNLT1 (IntAct/BioGRID) [PMID 27173435]; DYNLT2B (IntAct/BioGRID) [PMID 27173435]; EEF1AKMT3 (BioGRID) [PMID 33961781]; EGLN3 (BioGRID) [PMID 26972000]; FBXO7 (BioGRID) [PMID 27503909]; FGFR1 (IntAct/BioGRID) [PMID 35384245]; FGL1 (IntAct/BioGRID) [PMID 26186194, 28514442, 33961781]; FHIP2B (IntAct) [PMID 34882091]; GAS2L1 (BioGRID) [PMID 33961781]; GAS2L2 (IntAct/BioGRID) [PMID 32296183, 33961781]; GBA1LP (BioGRID) [PMID 33961781]; GMCL2 (BioGRID) [PMID 33961781]; GOLGA6L2 (BioGRID) [PMID 33961781]; GOT1 (BioGRID) [PMID 33961781]; GPM6A (BioGRID) [PMID 33961781]; GTSE1 (BioGRID) [PMID 30217970]; H3C1 (IntAct/BioGRID) [PMID 29568061]; H3C10 (IntAct/BioGRID) [PMID 29568061]; H3C11 (IntAct/BioGRID) [PMID 29568061]; H3C12 (IntAct/BioGRID) [PMID 29568061]; H3C2 (IntAct/BioGRID) [PMID 29568061].
MAPRE2 interacts with H3C3 (IntAct/BioGRID) [PMID 29568061]; H3C4 (IntAct/BioGRID) [PMID 29568061]; H3C6 (IntAct/BioGRID) [PMID 29568061]; H3C7 (IntAct/BioGRID) [PMID 29568061]; H3C8 (IntAct/BioGRID) [PMID 29568061]; HNRNPCL2 (BioGRID) [PMID 33961781]; HSF1 (IntAct/BioGRID) [PMID 27173435]; HSPA1A (BioGRID) [PMID 33961781]; HSPA1B (BioGRID) [PMID 33961781]; HSPA1L (IntAct/BioGRID) [PMID 27173435]; HSPA2 (BioGRID) [PMID 33961781]; HSPA7 (BioGRID) [PMID 33961781]; HSPA8 (IntAct/BioGRID) [PMID 28514442, 33961781]; HUWE1 (BioGRID) [PMID 25147182]; INS (BioGRID) [PMID 32457219]; KDF1 (BioGRID) [PMID 32239614]; KDM3B (BioGRID) [PMID 35831314]; KIF14 (BioGRID) [PMID 31586073]; KLK15 (BioGRID) [PMID 33961781]; LGI1 (BioGRID) [PMID 33961781]; LMBR1L (BioGRID) [PMID 31073040]; LMNA (BioGRID) [PMID 24623722]; LMO2 (IntAct/BioGRID/HPRD) [PMID 16189514, 25416956, 28514442, 31515488, 32296183, 33961781]; LNX1 (IntAct/BioGRID) [PMID 32296183]; LRRC1 (BioGRID) [PMID 22939629].
MAPRE2 interacts with MAPRE1 (IntAct/BioGRID) [PMID 25416956, 26186194, 27173435, 28514442, 30217970, 32296183 and 3 more]; MAPRE3 (IntAct/BioGRID/HPRD) [PMID 16189514, 30217970, 30886144, 31515488, 32296183, 33961781 and 1 more]; MAPT (IntAct) [PMID 35063084]; MAX (BIND) [PMID 12808131]; MCM4 (BioGRID) [PMID 26344197]; MCM6 (BioGRID) [PMID 26344197]; MCM7 (BioGRID) [PMID 26344197]; MYC (BIND/BioGRID) [PMID 12808131, 29467282]; NAA40 (BioGRID) [PMID 33916271]; NIF3L1 (IntAct/BioGRID) [PMID 16189514]; NPAS1 (BioGRID) [PMID 33961781]; NR2C2 (BioGRID) [PMID 30463901]; P4HA2 (BioGRID) [PMID 35831314]; PAFAH1B1 (IntAct/BioGRID) [PMID 27173435]; PAXIP1 (IntAct/BioGRID) [PMID 22990118, 25416956]; PGRMC2 (HPRD) [PMID 16189514]; PHLDA3 (IntAct) [PMID 17353931]; PIP5K1B (BioGRID) [PMID 33961781]; PLEKHA4 (BioGRID) [PMID 31091453]; POC1A (IntAct/BioGRID) [PMID 26638075]; POLR1D (BioGRID) [PMID 35271311]; PPP1CA (IntAct/BioGRID) [PMID 27173435]; PRNP (IntAct/BioGRID) [PMID 29791485]; PSMA5 (BioGRID) [PMID 34831298]; PSMB1 (IntAct/BioGRID) [PMID 27173435].
MAPRE2 interacts with QKI (BioGRID) [PMID 33961781]; RAD51B (BioGRID) [PMID 33961781]; RBM10 (BioGRID) [PMID 30217970]; RBM6 (IntAct/BioGRID) [PMID 30217970, 32296183]; RFXANK (BioGRID) [PMID 33961781]; RNF175 (BioGRID) [PMID 33961781]; RNF185 (BioGRID) [PMID 17558393]; SDF4 (IntAct/BioGRID) [PMID 28514442]; SFN (BioGRID) [PMID 33961781]; SLAIN2 (BioGRID) [PMID 30217970]; SMC3 (BioGRID) [PMID 26344197, 35831314]; SNRNP27 (IntAct/BioGRID) [PMID 28514442]; SPSB4 (BioGRID) [PMID 33961781]; SWSAP1 (IntAct) [PMID 31665741]; TAF1 (BIND) [PMID 12808131]; TIPARP (BioGRID) [PMID 35439318]; TRAF1 (IntAct/BioGRID) [PMID 25416956, 27107012, 31515488, 32296183]; TRAF3IP1 (IntAct/BioGRID) [PMID 20391533]; TRAIP (IntAct/BioGRID) [PMID 25416956, 31515488, 32296183]; TRIM14 (BioGRID) [PMID 29053956]; TRIM36 (BioGRID) [PMID 34079125]; TRIM67 (BioGRID) [PMID 36215168]; TUBA1A (BioGRID) [PMID 34079125]; TUBA4A (BioGRID) [PMID 34079125]; TXN2 (IntAct/BioGRID) [PMID 25416956, 32296183].
MAPRE2 interacts with UBC (BioGRID) [PMID 28190767]; UBXN6 (BioGRID) [PMID 33961781]; USP32 (BioGRID) [PMID 33961781]; XAB2 (BioGRID) [PMID 35831314]; ZRANB1 (BioGRID) [PMID 35944360].